Organism: Rattus norvegicus
Source: Reactome, Enrichment Map gene sets
Note: members projected from human orthologs

Genes (14):
Glb1l Prelp Gns Glb1 Omd Hexb Galns Glb1l2 Lum Hexa Fmod Kera Acan Glb1l3

Pathway: Keratan sulfate degradation
Identifier: R-RNO-2022857.1
